Organism: Homo sapiens
Source: Harmonizome dataset GWAS Catalog SNP-Phenotype Associations
Set type: phenotype
Association: gene-phenotype associations by manual GWAS curation
Measurement: genetic association by data aggregation from genome-wide association and other genetic association studies

Genes (31):
TMPRSS6, FAM234A, CCND3, CCDC162P, CIMAP1B, NPRL3, PIEZO1, HK1, SYCE2, RCL1, PRKCE, SH2B3, G6PD, MARCHF8, OR10Z1, THRB, PRKAG2, FBXO7, RASA2, ACOXL, LOC102724766, NUDT19, NRG4, TRIM58, UBE2L3,
SMOC1, CACNA1C, HFE, DENND4A, NUP205, SLC17A1

Gene list: Red blood cell traits
Link: https://www.ebi.ac.uk/gwas/search?query=Red blood cell traits
